Organism: Homo sapiens
Source: Harmonizome dataset Pathway Commons Protein-Protein Interactions
Set type: interacting protein
Association: protein-protein associations from low-throughput or high-throughput protein-protein interaction data
Measurement: association by data aggregation

Genes (58):
- ATIC (5-aminoimidazole-4-carboxamide ribonucleotide formyltransferase/IMP cyclohydrolase)
- MCM3 (minichromosome maintenance complex component 3)
- FAM114A1 (family with sequence similarity 114 member A1)
- PDE10A (phosphodiesterase 10A)
- AMPD1 (adenosine monophosphate deaminase 1)
- AMPD3 (adenosine monophosphate deaminase 3)
- RANBP3 (RAN binding protein 3)
- EXOSC4 (exosome component 4)
- PDE5A (phosphodiesterase 5A)
- EXOSC1 (exosome component 1)
- PDE11A (phosphodiesterase 11A)
- ILK (integrin linked kinase)
- PARVA (parvin alpha)
- GNAT1 (G protein subunit alpha transducin 1)
- PDE1A (phosphodiesterase 1A)
- SELENOI (selenoprotein I)
- RSU1 (Ras suppressor protein 1)
- CIAO2B (cytosolic iron-sulfur assembly component 2B)
- ATXN1 (ataxin 1)
- MAPDA (N6-Methyl-AMP deaminase)
- PRPS1 (phosphoribosyl pyrophosphate synthetase 1)
- AMPD2 (adenosine monophosphate deaminase 2)
- PRPS1L1 (phosphoribosyl pyrophosphate synthetase 1 like 1)
- SMURF1 (SMAD specific E3 ubiquitin protein ligase 1)
- EXOSC3 (exosome component 3)
- EXOSC6 (exosome component 6)
- GMPS (guanosine monophosphate synthase)
- CIAO1 (cytosolic iron-sulfur assembly component 1)
- CARS1 (cysteinyl-tRNA synthetase 1)
- UBC (ubiquitin C)
- PDE2A (phosphodiesterase 2A)
- PRPS2 (phosphoribosyl pyrophosphate synthetase 2)
- PDE6A (phosphodiesterase 6A)
- PDE3A (phosphodiesterase 3A)
- XRN1 (5'-3' exoribonuclease 1)
- MMS19 (MMS19 cytosolic iron-sulfur assembly component)
- GART (phosphoribosylglycinamide formyltransferase, phosphoribosylglycinamide synthetase, phosphoribosylaminoimidazole synthetase)
- CARM1 (coactivator associated arginine methyltransferase 1)
- DIS3 (DIS3 exosome endoribonuclease and 3'-5' exoribonuclease)
- PDE9A (phosphodiesterase 9A)
- PDE3B (phosphodiesterase 3B)
- NRF1 (nuclear respiratory factor 1)
- HSPA4 (heat shock protein family A (Hsp70) member 4)
- EXOSC7 (exosome component 7)
- MEA1 (male-enhanced antigen 1)
- RO60 (Ro60, Y RNA binding protein)
- GMPR (guanosine monophosphate reductase)
- GNAT2 (G protein subunit alpha transducin 2)
- EXOSC2 (exosome component 2)
- PDE1B (phosphodiesterase 1B)
- SLC35D2 (solute carrier family 35 member D2)
- PDE6G (phosphodiesterase 6G)
- EXOSC9 (exosome component 9)
- EXOSC8 (exosome component 8)
- ITPA (inosine triphosphatase)
- GMPR2 (guanosine monophosphate reductase 2)
- PDE6B (phosphodiesterase 6B)
- EXOSC5 (exosome component 5)

Set: PPAT
phosphoribosyl pyrophosphate amidotransferase. The protein encoded by this gene is a member of the purine/pyrimidine phosphoribosyltransferase family. It is a regulatory allosteric enzyme that catalyzes the first step of de novo purine nucleotide biosythetic pathway. This gene and PAICS/AIRC gene, a bifunctional enzyme catalyzing steps six and seven of this pathway, are located in close proximity on chromosome 4, and divergently transcribed from an intergenic region. [provided by RefSeq, Mar 2011] (NCBI Entrez Gene Database, 5471)
Link: http://www.ncbi.nlm.nih.gov/gene/5471
